Organism: Homo sapiens
Source: Harmonizome dataset GeneSigDB Published Gene Signatures
Set type: PubMedID
Association: gene-PubMedID associations by PubMedID of publication reporting gene signature
Measurement: association by data aggregation

Genes (76):
AHSG, ALDH1A1, ANGPTL4, APIP, BCL2L11, BTG2, CASP7, CAV1, CCL11, CCL2, CCL21, CCL7, CCL8, CCN1, CCN3, CCR1, CCR2, CEBPB, CHPT1, CIDEC, CLEC2D, CXCL12, CXCL13, CXCL14, CXCL9,
DMP1, DOCK2, EGFL7, ESR1, FCGR1A, FCGR2A, FGFR3, FOXC1, GDF5, HELLS, IFI16, IGF1, IGFBP2, IGFBP4, IGFBP6, ING3, ITGA1, ITGB2, LAMA2, LIPE, LSP1, MAP3K1, MAPK8IP1, MGP, MTTP,
MYC, NDN, NEDD9, NR1D1, NR2F6, P2RX7, PCK1, PDPN, PECAM1, PLEKHF1, PMAIP1, PTGER4, PTPRC, RARB, RIPK3, S100B, SLIT2, SMO, SNAI2, SOCS2, STK17B, TEK, THY1, TRAF4, TRIP6,
ZBTB16

Set: 19723659-Table2
Study: PMID:19723659
Link: http://genesigdb.org/genesigdb/signaturedetail.jsp?signatureId=19723659-Table2
